# SNAPC2 (small nuclear RNA activating complex polypeptide 2)

Organism: Homo sapiens
Source: ChEA3 tissue library, urinary
Content: genes co-expressed with the factor in samples of this tissue

Co-expressed genes (300):
MYDGF, BCL7B, DRAP1, SLC10A3, URM1, FPGS, SMIM29, C11orf68, PLOD3, ACD, FAM174C, ZDHHC12, SLC52A2, SNX8, ZYX, TREX1, ALG3, TMED9, GFUS, IKBKG, ARPC1B, CHMP1A, MOSPD3, SLC25A22, CFL1,
BABAM1, SHARPIN, CDC37, ST6GALNAC4, DOHH, SCAMP3, TOMM34, PFN1, HGH1, YKT6, ZNF668, NSUN5, KLF16, COTL1, COMMD5, BORCS8-MEF2B, TNIP2, TSSC4, RALY, SSNA1, POLR2E, NCLN, LYPLA2, STX10, AGPAT2,
AP1S1, DPM2, BRMS1, EFHD2, POLR2L, ZFPL1, CLIC1, RRS1, PDAP1, TAF6, TSEN34, CIAO2B, LGALS1, RAB35, ROM1, TPD52L2, TSPAN4, IMP4, RIC8A, TRMT61A, GNB2, TWF2, ARPC1A, KIAA2013, GPAA1,
DDA1, TRIP6, DNTTIP1, TRAF2, HPCAL1, PMS2P10, SWI5, ZNF408, RNH1, LSM10, DNLZ, CKLF, TUBA1C, TMEM222, CATSPER1, HRAS, ATF5, TSR3, OAZ1, TSPO, CCDC85B, SH3GL1, WBP1LP2, CHLSN, CYB561D2,
YIF1A, CTB-63M22.1, RP11-109L13.1, CCDC107, SDF4, AP2S1, B3GAT3, ACOT7, HSF1, CARD19, PPP1R18, AC018738.2, COLGALT1, C11orf24, MAF1, EHD1, PSMA7, SLC38A12, UBTD1, SIRT6, ACTB, LMAN2, NCS1, PRSS36, TMSB10,
CTU2, BUD31, SNRPGP2, LAMTOR1, GUK1, EIF4A1P4, CCM2, RP11-79P5.10, MANBAL, FSTL3, SLC66A1, SLC35B2, C19orf53, FIBP, TMEM187, ADCK5, SURF4, TMEM54, TUSC1, PIGT, BCAR1, AKT1S1, RRP9, CANT1, SGTA,
PUF60, TUBB4B, YIPF2, RPS6KA4, TMEM109, MPV17L2, PLIN3, RTL8A, MT2A, RPL28, CPTP, PPP1CA, MPG, TMUB1, PRKAR1B, KCTD5, TALDO1, AP2M1, RAB5IF, TOR2A, SPACDR, NFKBIE, FBXL6, CALR, NTMT1,
ZNF524, MRPL17, HSPBP1, PSMD13, COPE, ADRM1, ATP5MF, FLYWCH2, DNPEP, TMEM208, ORAI1, FBXW9, TMEM214, FDX2, SMKR1, PTGES2, RHOG, BANF1, ASPHD1, CCND3, MRM1, JPT1, DOLK, PMS2P5, PSMD2,
NR2C2AP, F8A1, JOSD2, SEC61B, PSMB7, AURKAIP1, RPP21, RPUSD1, PXDC1, WDR46, ARF5, CTNNBL1, PFDN6, BCKDK, CTB-60B18.15, ELOF1, EEF1B2P4, PPIA, PPP1R14BP3, FBXW5, PSMC2, CTA-313A17.3, DYNLRB1, ITPA, PTPA,
RHEB, CLPP, SNRPEP2, CD320, CUTA, SLC35A2, EMP3, SLC39A1, DAPK3, EIF6, IMPDH1, NRM, AC006386.1, AC012005.1, FTLP2, ARPC4, RGS19, NELFB, SLC39A3, STK32C, RPL13AP20, KEAP1, PFDN2, RP11-234B24.6, DPP9,
SDF2L1, CIB1, SHISA4, SART1, STARD3, PSMC3, MLF2, YIF1B, CCDC124, WDR18, VPS37C, PHLDA2, EMD, MRPL43, PPIAP22, RTL8C, CHCHD2, PSMC5, AGTRAP, ARPC5L, TMEM250, NMRAL1, TMEM203, APEX2, CGB8,
AVEN, CCDC137, PLP2, MRPL24, MRPS24, PSMB2, C11orf98, TMEM11, GNA12, CTSZ, PDRG1, HOMER3, B4GALT2, AC004967.7, ADPRS, TICAM1, NFKBIL1, MSANTD3, RHOC, ZNRD2, HDGF, AC002398.9, FGFRL1, PHETA1, OGFR
